Phenotype: Tegumentary leishmaniasis susceptibility
Species: Homo sapiens
Database: Human Phenotype Ontology gene annotations
Description: Increased susceptibility to infection by the protozan parasite of the genus Leishmania.
Identifier: HP:0007408
Parent terms: is a Recurrent protozoan infections

Genes with this phenotype in their diseases (1):
- IL12RB1 (interleukin 12 receptor subunit beta 1): Mendelian susceptibility to mycobacterial diseases due to complete IL12RB1 deficiency (ORPHA:319552, occasional)
